Phenotype: elongated metatarsal bones
Species: Mus musculus
Database: Mouse Genome Informatics, Mammalian Phenotype annotations of single-gene genotypes
Description: increased length of the five bones of the hindpaws/feet that articulate proximally with the cuneiform and cuboid bones of the tarsus and distally with the phalanges
Identifier: MP:0004641
Parent terms: is a abnormal metatarsal bone morphology; is a increased length of long bones

Genes whose perturbation gives this phenotype (1):
- Npr3 (natriuretic peptide receptor 3): Npr3<tm1Unc>/Npr3<tm1Unc> PMID:10377427
